Organism: Sus scrofa
Source: Gene Ontology annotations
Aspect: biological process
Evidence codes: ISS sequence or structural similarity

Genes annotated directly (1):
- ADCYAP1 (adenylate cyclase activating polypeptide 1): involved in, ISS

Further genes annotated to more specific terms (8):
CASS4, FGF1, JAK2, LEP, MT3, PIK3R5, PPIA, TRPV4

GO term: positive regulation of protein kinase activity
Any process that activates or increases the frequency, rate or extent of protein kinase activity.
Identifier: GO:0045860
Synonyms: up regulation of protein kinase activity; up-regulation of protein kinase activity; upregulation of protein kinase activity
Parent terms: is a positive regulation of protein phosphorylation; is a positive regulation of kinase activity; is a regulation of protein kinase activity
Child terms with annotated genes: activation of protein kinase activity (5); positive regulation of protein tyrosine kinase activity (2); positive regulation of protein serine/threonine kinase activity (1)
